# rco-miR167c

Organism: Mus musculus
Source: DIANA-TarBase v9

Targets supported by HITS-CLIP (2):
- Mapk6 (mitogen-activated protein kinase 6)
- Skp2 (S-phase kinase-associated protein 2)
